Disease: Rett Syndrome, Zappella Variant
Species: Homo sapiens
Database: Rat Genome Database disease ontology annotations
Identifier: DOID:9004536
Parent terms: is a Rett syndrome
Evidence codes: IAGP association of genotype and phenotype

Genes annotated directly (1):
- MECP2 (methyl-CpG binding protein 2): IAGP from ClinVar PMID:10767337
